# P3H3

Organism: Homo sapiens
Source: miEAA, miRTarBase mature

microRNAs (5):
- hsa-miR-149-5p
- hsa-miR-335-5p
- hsa-miR-1-3p
- hsa-miR-155-5p
- hsa-miR-331-3p
